proteasome regulatory particle, base subcomplex
Drosophila melanogaster, Gene Ontology annotations

The subcomplex of the proteasome regulatory particle that directly associates with the proteasome core complex.

Identifier: GO:0008540
Parent terms: is a protein-containing complex; part of proteasome regulatory particle
Aspect: cellular component
Evidence codes: IBA biological aspect of ancestor; IDA direct assay; ISS sequence or structural similarity

Genes annotated directly (13):
- Rpn1 (Regulatory particle non-ATPase 1): part of, IBA; ISS PMID:10893261
- Rpt5 (Regulatory particle triple-A ATPase 5): part of, IDA PMID:19581588; IBA; ISS PMID:10893261
- CG9588 (uncharacterized protein): colocalizes with, IBA
- Rpt4 (Regulatory particle triple-A ATPase 4): part of, IDA PMID:19581588; IBA; ISS PMID:10893261
- Rpn10 (Regulatory particle non-ATPase 10): part of, IBA; ISS PMID:10893261
- Rpt4R (Regulatory particle triple-A ATPase 4-related): part of, ISS; IBA
- Rpn2 (Regulatory particle non-ATPase 2): part of, IBA; ISS PMID:10893261
- Rpt6 (Regulatory particle triple-A ATPase 6): part of, IDA PMID:19581588; IBA; ISS PMID:10893261
- Rpt3 (Regulatory particle triple-A ATPase 3): part of, IDA PMID:19581588; IBA; ISS PMID:10893261
- Rpt2 (Regulatory particle triple-A ATPase 2): part of, IDA PMID:19581588; IBA; ISS PMID:10893261
- Rpt1 (Regulatory particle triple-A ATPase 1): part of, IDA PMID:19581588; IBA; ISS PMID:10893261
- Rpt3R (Regulatory particle triple-A ATPase 3-related): part of, ISS; IBA
- Rpt6R (Regulatory particle triple-A ATPase 6-related): part of, ISS; IBA
